Organism: Candida albicans SC5314
Source: Gene Ontology annotations
Aspect: biological process
Evidence codes: IMP mutant phenotype

Genes annotated directly (1):
- SSY1 (Ssy1p): acts upstream of or within, IMP PMID:40695824

GO term: detection of nutrient
The series of events in which a nutrient stimulus is received by a cell and converted into a molecular signal.
Identifier: GO:0009594
Synonyms: detection of nutrients
Parent terms: is a response to nutrient; is a detection of chemical stimulus
